Organism: Homo sapiens
Source: DisGeNET, all sources
Class: Neoplastic Process

Score below 0.1, mostly text-mined (11):
CD14 GPT HSPB1 HSPB2 MUTYH PCNA ABCB4 SERPINA1 TGFBR2 HSPB3 MAPKAPK2

Disease: Hepatobiliary cancer
UMLS: C3544266
